MP_PECTUS_EXCAVATUM
Mus musculus, MSigDB 2026.2.Mm, Mammalian Phenotype Ontology

a caved-in or sunken appearance of the anterior chest wall; the congenital deformity can either be present at birth or may not be visible until puberty

Exact source: MP:0012514

Members (5):
Ccn2, Fgfrl1, Ptpn11, Ryr1, Sox5
